Transcription factor: WRKY65 (AT1G29280) (part 1 of 3)
Species: Arabidopsis thaliana
Database: AGRIS AtRegNet

DAP-seq targets, PMID 27203113 (7236):
AT1G10140, AT3G13525, AT1G75670, AT1G28790, AT4G16380, AT3G12650, AT1G55590, AT4G27852, VPS15, AT1G20640, WAVE5, AT1G02740, BCS1, AT4G11200, AT5G28660, AT1G70430, AT4G01245, AT5G06330, AT5G37170, sks7, AT5G03370, AT3G13800, AT4G22650, AGL6, HMGS,
CBL1, ABCA3, AMT1;2, AT4G12270, AT4G01516, AT1G25390, PCN, AT1G18382, AT2G32415, AT5G17270, AT3G51150, bZIP2, AT1G10440, AT3G15090, TRX2, PP2-B14, AT1G26270, AT5G19300, SULTR3;5, UGT72B3, CRK, AT1G55880, AT2G21390, AT4G17590, LCR5,
AT3G18620, AT1G70590, AT4G16400, AT5G34832, AT5G59170, RHA3B, AT3G45200, AT2G06390, AT3G50900, AT4G31230, AT1G33550, CYP96A4, AT3G50020, AT2G17340, AT2G43300, AT3G46616, AT1G21326, AT4G17700, RPL23AB, AT1G10190, UGT80B1, PPOX, AT1G62320, MRPL11, HEC1,
TRS120, FD3, AT3G04270, AT3G59300, GDU5, AT3G50790, CAD5, ENODL5, AT1G78940, AT3G11590, AT1G80510, SUP, AT3G61840, RPN8A, GAE1, WDR5b, AT4G30460, XTH30, AT4G23720, TUA6, AT3G10790, WRKY25, AT1G29660, PTF1, AT3G45420,
AT5G46195, AT1G33420, AT3G20510, AT2G32320, Nek7, CHIA, CYP86C1, AT4G27250, WRKY54, UMAMIT44, WOX10, P5CS2, MYB118, AT1G10385, NAT7, YSL3, AT3G49640, IPS1, AT1G51900, AT1G12244, MIR397a, AT3G56830, ZIP5, AT4G21865, AT1G12190,
BAK1, AT1G55930, AT4G27050, AT5G03700, AT4G03113, AT5G13260, NiaP, RR20, AT3G26430, SULTR1;1, AT4G03010, AT3G58640, AT1G52100, AT4G00342, ESP4, MYB116, AT1G60995, AT2G14760, FH8, TPS8, CLE40, AT4G20000, SNX2a, ACBP3, PUB14,
AT2G27320, AT3G01850, MEMB11, AT2G35345, PLS, AT1G36940, AT3G09050, AT1G30660, ERD7, MAPKKK15, AT2G41830, AT1G50130, AT4G09870, AT5G50890, CLT2, CIPK18, IGMT4, AT1G14170, RHF1A, DG1, AT4G22990, AT5G07140, FEI1, AT2G19960, WRKY11,
GATA13, AT4G27300, ATBCAT-5, AT2G01250, AT3G01830, AT5G30380, AT3G52480, MAP65-5, ASN3, AT1G20310, AT3G13432, MUB2, AT1G14580, AT5G24260, AT5G44970, AT1G61460, ROL5, AT1G77500, AT3G16555, AT5G65130, NST-K1, AT2G36440, CLE27, AT1G72730, AT4G04750,
ERF10, GH9C2, AT4G15563, AT3G45530, AT1G43895, AT3G54270, DEX1, PAP5, AT4G29770, AT3G44205, AT1G22550, AT4G31320, KAC1, ER, AT1G48990, IMPA-1, AT1G23510, AT5G02670, AT3G09925, AT4G35160, TGG2, NFU1, RTFL8, LOG1, AT1G22320,
AT1G55040, AT1G61860, AT5G23700, OPCL1, MYC2, AT4G14060, AT4G08640, AT1G05320, AT5G18350, AT1G78550, PAB1, AT5G43960, GIL1, TLP9, LHCB3, PHT3;2, PME1, AT4G11790, AT4G27657, AT5G53588, ILL5, AT1G78530, PERK2, AT4G09420, AT1G14688,
AT5G04970, CIP1, AT1G65200, AT1G24030, KCS19, AT4G11630, AT4G34880, AT5G23400, AGD8, AT4G21366, EMB1303, AT3G58600, AT3G58910, TSD2, SS3, AT5G08310, AT2G05410, AT5G24740, PUB18, AT5G45500, AT5G07740, AT5G04750, AT5G58000, AT1G72870, GBF3,
AT3G13437, AT2G04925, BT5, AT2G25760, AT1G51310, AT1G28390, AT5G53030, EHD2, AT3G15250, AT3G19120, AAE5, PUP14, AT5G48500, HAC12, OTP84, AT2G36470, AT5G59360, AT1G61750, AT1G20580, HMGB5, AT2G22460, EMF2, AT4G18205, CYP86A1, RALFL30,
AT3G44757, AT5G57100, AT3G23840, PSKR2, AT4G39670, AT1G08340, ABAP1, PUB23, AT4G25670, AT3G12900, AT5G66950, AT3G17090, AT4G35985, AT3G54130, SK18, PGLCT, AT1G78400, GPX8, AT4G39420, AT1G75710, AT3G61770, AT1G10180, AT1G68330, EXPA6, AT2G39980,
XIC, LYK2, NQR, AT1G64910, PGK, AT4G27875, AT5G07770, AT3G28400, AT5G43066, CYP71A12, AT3G11300, AT4G22940, DGL, AT2G41780, ATCS, CRK27, AT1G19968, YUC8, HY5, DML2, WRKY60, EXO70C2, MES14, ARF17, AT3G21290,
AT3G14025, BIGYIN, BCCP2, ATMND1, AT1G17930, AT1G11500, AT5G13950, TOM22-V, AT5G45280, AT5G11970, TMN7, LIG1, CYP71B27, AT2G20650, EMB1290, ACYB-2, AT3G15920, AT1G07310, AT1G06923, AT5G05598, AT2G02960, AT2G33950, SEN1, AT3G49140, SAP10,
VHP2;2, CSA1, MYB93, AT1G08165, AT4G25770, ABCG28, BHLH100, AT5G54720, GAD4, APR3, MTO1, AT5G45350, TPPD, HIP1, HAG1, PRA1.G2, AT3G20380, FPS1, AT4G32924, AT5G15040, AT1G79150, AT1G53120, ARGAH1, AT1G67328, BXL3,
AT3G44718, ABCG7, AT2G16760, AT2G29340, AT2G18370, AT3G13590, AT3G57540, AT5G08660, WIP4, AT4G29120, AT2G31018, AT4G13550, MIR166e, AT2G38630, AT5G01980, LigB, AT2G44370, DER1, AT3G14360, AT3G01060, AT1G17450, PS2, AT5G58750, AT1G13609, AT5G41300,
AT5G14520, AT4G03440, AT2G37420, AT4G30880, ARR11, AT3G45440, AT2G24300, AT2G04042, AT1G07473, AT1G33475, WRKY27, AT3G18840, VPS25, AT2G47360, AT5G38910, AT5G05350, PSAD-2, AT5G53895, AT3G15240, AT5G41810, AT1G03580, AT5G66530, AT5G39861, AT1G60670, ATPMEPCRD,
CPK2, SOM, AT2G37690, AT5G07675, LCR61, RALFL34, CYP72A7, AT5G53050, AT5G03360, AT3G16750, AT5G07310, AT5G38700, AT3G13820, AT4G01380, AT3G13280, MIR827, AT3G61820, AT3G47670, AT1G21975, LECRKA4.3, AT5G09290, AT4G04925, AGO6, AT5G41580, AT2G45120,
ATM1, URE, AT5G60390, UMAMIT19, AT5G28830, AT4G36520, AT3G42650, RAP2.7, AT4G22530, AT3G59340, AT5G40090, ABCB11, AT2G29000, CHX16, RDUF1, RLK1, ADC1, AT4G36700, AT2G41020, AT1G52060, XYP2, AT1G67620, PDE334, CB5-C, AT1G76800,
NRPB6B, AT3G25233, CRK18, AT1G54445, AT1G11210, AT4G39630, AT5G20790, AT3G47580, EMB2804, LPA2, ABCG19, AT2G20835, AT5G07430, GPAT3, AT4G36960, AT3G20460, AT3G12320, AT2G37220, AT4G01740, ELF4-L4, IAA28, EXPA17, AT5G10130, AT1G53380, UGT74F2,
DIN10, AT5G41860, AT3G44180, AT1G66450, EDA18, SOS1, UPF3, AT5G07505, AT5G60310, AT5G04920, AT1G80520, AT2G40820, SDH1-2, ACO3, AT1G51823, DGS1, WRKY58, SIB1, AT1G30280, AT2G43220, HB-2, GRF6, AT2G44500, ABI5, GSR2,
AT5G08180, AT5G24070, AT3G13070, AT4G05500, AT3G47610, ATX2, AT3G03280, LOX1, AT5G10540, ENP, KU70, AT1G34470, KUP7, AT3G51090, AT4G10530, RIPK, NdhT, DRIP1, AT3G06630, PKT4, AT2G20100, AT1G22980, MYB102, ATCHX8, AT4G26880,
AT4G11580, EMB3114, AT1G70810, CESA5, AT1G71870, AT5G51340, AT1G07580, MYB104, PLL5, AT2G32295, AT4G08380, AT1G19030, DAR7, AT2G16660, AT3G58720, NAC046, AT1G09400, AT1G27930, AT1G67670, AT1G02830, ARABIDILLO-1, KEA6, AT5G01849, AT3G06868, AT3G19055,
KCS16, AT4G09110, AT2G33509, AT4G11900, AT2G35360, ADSS, AT1G18700, AT5G66580, CYP709B3, AT1G50190, AT3G16700, RLP33, AT5G58412, RPK1, SCN1, AT3G57480, AT3G02060, AT1G70110, AT1G71910, FBR12, AT1G09260, AT1G50380, ACS8, AT5G10820, AT1G65990,
TES, AT3G21040, GPRI1, AT3G09060, AT3G57110, AT4G17010, AT1G22850, AT1G64185, AT2G38255, HMG1, OPT6, AT4G26190, AT1G57670, HYD1, PKT3, AT5G66390, AT3G61610, YUC5, AT5G38210, AT1G31520, MYB87, IQD1, AT1G71730, AT5G40680, AT3G21450,
AT5G56610, emb2734, GPX5, CRK3, AGP26, AT1G11730, AT5G67540, AT1G66780, TBL37, HK2, RGF8, AT5G38130, SQS1, AT5G63180, KRP6, AT2G07155, AT1G76878, RLP23, FRO5, AT1G73875, AT5G19090, AT1G62870, AT3G05950, AT5G59790, MIR169e,
CLE14, BBX28, GSO1, AT5G42860, AT5G17165, AT2G41810, AT1G29600, AT1G22040, AT2G32179, Cand8, AT3G46360, AT5G43550, CCD8, PUX2, AT5G55610, AT5G50190, ASP2, SUT2, AT1G28740, KCS21, AT3G50170, AT3G56550, AT1G53710, MGH3, ATM,
AT1G21150, AT5G45120, AT2G24170, RIC10, AT2G19260, AT5G03795, ESP3, AT5G04310, AT1G57690, AT1G55410, AT5G52965, WAKL2, AT5G60700, AT2G11320, EMB2729, GSTT3, LCR6, AT1G21651, SYP43, AT3G01175, AT2G41550, PROPEP3, AT5G42955, VSR7, LECRKA4.1,
AT2G40200, AT5G16280, PHT1;2, SIGF, SUC2, EDA34, SCI1, AT1G22403, AT5G58900, SKS6, AT5G26050, LSU2, BBX29, CYCB2;2, PLDGAMMA3, SUVR1, AT1G15740, AT3G60860, AT4G36550, AT1G19410, AT3G24070, AT1G58037, AT1G54320, ACA2, TAP38,
AT2G36885, AT5G27095, AGL66, AT5G02090, CKL13, DFL2, AT5G44220, AT5G60000, RABC2b, ACLA-1, HAI1, UCC2, GLIP2, AT1G64625, AT5G53990, GYRA, AT1G80320, AT5G53590, HK5, AT1G48280, AT2G28440, ERS, HIR2, GTR1, CYP705A25,
AT1G28930, PRA1.B2, PIP5K3, RLP7, AT1G59770, PEPKR2, AT4G21420, AT3G13030, AT2G18917, FAD7, AT3G27845, MEE23, IRX12, ERF5, ABCB1, PIRL2, AT3G48710, ARSK1, AT1G36700, BZIP17, HB23, SPT42, AT2G23945, AT3G13500, AT2G30560,
AT3G17100, MAKR5, AT3G08530, RNL, ARF11, B ALPHA, RIN13, PAP10, AT2G21520, FAD6, CPZ, AT4G17440, LAC12, ADF5, BZIP60, AT3G08960, PIN6, AT1G58590, CYP721A1, AT1G63740, LBD18, AT3G27095, CYCD4;2, AT3G01202, AT1G14040,
AT1G26930, BAM7, ABF4, DRB4, SUS4, AT3G52490, AT5G08520, AT4G27400, AT2G19700, RLP9, AT1G49030, AT5G42050, AT4G09625, AT3G12981, AT1G77200, AT1G60110, AT5G06125, AT5G02650, AT4G01897, AT3G57700, AT2G18560, SCPL27, AT3G54070, AT3G48880, CNGC15,
MYB55, FLA15, AT4G36370, AT2G23900, AT5G08670, AT1G29670, AT3G24420, AT2G02680, MYB3R-3, AT3G18952, AT5G49040, OVA9, AT5G18310, AT2G33780, AT5G24450, AT5G67200, AT2G25450, SDR3, SIR, AT1G49032, AT1G26380, AT5G35753, AT4G25170, SRS, AT5G42360,
PSAH-1, AT1G78330, SERK5, CLL1, GSA2, MIR869, AT1G14549, AT3G46400, AT5G03435, RS3, RPS1, SEC15B, FLDH, AT4G28290, AT5G66310, AT3G57100, NAC070, AT5G44020, AT1G07200, AT2G43610, AT1G21930, CYP79B2, AT3G49305, QWRF9, AT1G74680,
E12A11, AT5G48605, AT3G57820, AT1G19110, CKL6, AT5G36903, ABCG30, AT5G42740, SUS1, AT4G20470, AT1G51300, SEC5A, AT1G80831, AT3G07195, NPG1, AT3G42916, AT4G39840, AT2G22620, AT3G23750, AT4G40000, AT3G19240, AT3G25840, AT2G21850, AT2G03380, AT1G17830,
AT1G17300, AT5G51620, HSFB2A, MYB10, AT3G14100, AT5G51400, XEG113, AT4G14370, AT2G29220, AT2G34820, ZML1, BGAL17, LBD26, AT4G29090, TKI1, AT4G20730, RTV1, AT2G11651, AT4G19239, AT3G60990, AT3G04181, AT3G09960, AT5G22550, AT1G32120, DCL3,
NRPB2, AT5G27771, ERF104, AT5G10760, SIG2, AT5G44050, EDA8, MAPKKK17, AT2G01023, AT3G14380, AT2G36680, SK32, AT3G06890, AT5G39090, CRK13, AT1G14330, AT1G78830, AT5G59270, TAF4, AT1G03030, AtIPCS2, AT1G15600, GATA16, AT4G08395, RKF1,
AT1G29650, AT4G26220, AT5G38250, AT3G62080, CNGC8, ACR11, DI21, AT3G54760, AT1G51870, AT4G34150, AT1G24440, cpHsc70-2, AT1G19835, AT1G08270, NAC2, AT3G22030, AT3G47800, AT2G04100, AT5G35339, AT5G49760, AT5G66558, XLG2, AT1G69890, RABG3c, TRM9,
EIF3B-2, AT5G14710, AT4G28800, AT2G21160, AT2G07170, AT1G15830, WIH2, AT1G16860, AT1G01920, APC10, AT3G49610, AT5G28465, NIT3, LAC11, AT1G09421, AZI1, CYP86A4, FHY1, AT4G21170, TH8, AT5G12040, CRF11, AT1G53610, AT5G49448, CSN5A,
AT1G56415, AT1G03290, ABCG33, AT1G21440, AT1G04684, AT1G70820, AT3G19200, AT1G15400, GSTU3, AT3G49440, AT1G14650, AT2G30300, ZF14, AT1G75510, AT1G74300, AT4G04340, AT2G15690, bZIP58, AT4G10980, AT1G65483, ACLA-3, AT3G25810, SPPL4, AT2G32470, AT5G18940,
AFH14, AT2G32870, AT4G14500, BGLU33, PCS2, AT3G09930, AT2G46550, AT4G23740, AT2G17760, AT1G73740, AT1G30860, SDR4, AT4G31441, AT5G41420, AT1G60340, AT2G14870, AT4G24780, AT3G15548, AT1G17600, WIP1, AP4.3A, AT1G11230, LEW1, AT1G14260, PE11,
DR4, AT5G54460, IKU2, AT2G42020, AT2G21110, AT1G19810, AT1G73170, MIF3, AT2G11135, AT5G51160, LOX6, AT1G20380, AT2G45620, BSK10, ECHIA, AT1G45238, AT1G72820, TBL15, AT1G42420, AT1G35181, AT1G61500, AT1G22440, HB30, RFNR2, PHT1;1,
AT4G04680, AT1G74360, AT1G26800, PRT6, EER4, AT1G61360, AT1G72125, AT4G22580, ARLA1C, NAC001, GBF1, AT3G18790, AT2G40130, AT1G33090, AT2G24945, EXO, AT1G09980, AT1G70100, AT1G55221, ckl4, AT5G49120, AT1G70400, PLL1, PDCB4, AT1G04150,
AT4G19925, AT4G31660, AT2G22530, CARA, AT5G11880, AT2G43620, OFP13, AT5G29635, KCS1, AT2G37980, AT-HF, NADP-ME4, AT5G64170, AT5G14510, AT1G09370, ORP3C, TI1, AT3G03700, AT2G38646, AT5G24620, AT2G16450, AT5G15845, AT4G39900, AT5G11090, AT2G46380,
AT5G38710, ARF9, AT3G29170, ARF6, AT5G12110, AT4G35110, AT3G27510, AT5G15390, AT4G03285, AT1G73325, CYS2, AT1G74790, CYP705A6, AT2G39210, OEP16-1, AT1G27040, AT1G80290, GMD1, AT2G39795, AT3G28570, AT2G43700, GSTU10, AT1G12590, AT3G46370, AT1G67510,
CPK31, AT2G21905, AT4G15740, AT3G53490, KP1, CSLD2, TSBtype2, STOP1, MLO2, AT4G18940, AT1G68920, AT1G18160, AT5G60580, AT4G18501, PUB24, AT4G14149, AT4G09565, SFP1, HBP5, TCX2, GH9B1, GGH1, AT4G16050, AT3G03405, AT3G53840,
NPC1, GRH1, AT1G05120, KUP5, ATHM2, AT4G11385, YSL1, AT4G10540, FMO GS-OX3, AT3G23550, AT3G16900, BGLU12, AT5G60280, AT4G01960, CRK5, AT1G24485, AGL44, AT1G29450, AT5G40860, AT4G09780, AT3G62570, AT1G73400, ECA3, KPL, AT1G70550,
AAE3, AT1G21286, AT3G27240, AT4G07820, LPPepsilon1, AT3G52700, NPC5, AT2G06980, APL, AT5G44380, AT1G50740, STY8, SPPL5, AT3G60480, APS4, SDG29, AT5G28523, AT3G59260, CYP78A7, AT3G28880, UCNL, AT4G17790, SRP3, AT3G54802, AT5G41380,
AT5G19100, AT4G06702, AT1G26550, BSK2, AT4G34950, AT3G29430, AT3G02910, FMO1, AT2G44060, AT1G76405, MYB86, emb2731, AT1G10585, AT3G29771, AT3G06665, SQD1, ATM2, AGP11, AT5G38220, AT2G36180, PES2, BPC7, AT3G21320, BOP1, AT5G24735,
CYSB, AT5G25970, AT1G28307, AT5G62150, AT1G76580, AT3G33055, AT2G16930, UVR8, AT1G62110, AT2G36860, MAP65-2, AHP1, AT4G11320, AT1G33880, AT4G27620, AT4G25400, AT4G32870, OFP15, AT2G27160, PAP7, AT5G66590, KCS5, PG2, AT3G18150, AT4G28890,
AT4G37180, ATK2, AT3G23390, AT5G60980, AT3G62850, BGLU27, AT5G48657, AT1G75163, ELF4, APEM9, AT1G03660, AT1G55535, AT4G23730, CYP71B7, SYTD, AT2G26610, AT2G05803, AT5G57710, ELIP2, DIS2, AT1G33890, NUDT20, AT2G01020, AT3G63210, PGL1,
AT2G29995, AT1G05894, AT2G10300, AT5G16210, AT1G31540, AT4G38550, AT3G19660, FUT10, AT5G57970, AT1G56050, AT4G12065, AT5G50030, AT1G14455, AT3G48080, AT5G67620, RLP50, NAC005, AT3G56410, ICK1, AT1G27060, AT1G23710, AT1G61890, ZIP7, AT3G48400, AT5G58720,
AT4G24090, AT4G31650, AT1G05540, HXK3, AT1G04030, AT5G35631, AT4G16155, CYP51G2, AT2G12400, AT3G18450, LBD35, AT3G06210, AT3G33163, AT4G13040, ftsh3, SETH6, AT1G48550, EMB2753, AT3G13965, PYD4, AT3G05640, TCH4, CYCA1;1, COX6B, AT1G14180,
PDE312, SP1L3, NDR1, KUP6, AT4G16840, RRS1, NPH4, DFL1, AT3G47380, AT5G17110, AT1G22651, PME61, SUN2, AT5G49560, NIG, PGR7, UBP12, AT1G29010, PEPC1, AT2G36410, NAC090, AT5G53270, AT5G60270, AT3G03670, CYP705A22,
AT2G30380, FLC, AT1G27695, DJ1F, AT1G59660, AT5G18661, AT5G42785, AT4G01280, AT5G37790, LOB, AT5G57400, CAM6, AT4G08670, AT2G20030, GRF7, AT1G77131, AT5G49500, AT4G17800, AT5G16070, AT5G64552, AT1G62010, AT1G17160, AT4G23470, AT2G22122, AT1G29060,
CEJ1, MYB82, AT4G26055, AT5G25754, AT4G35750, NAP1;3, AT2G15830, SOX, AT5G22780, AT5G54700, AT2G25420, NSI, HAC1, AT1G23205, PBP1, AT2G30600, DCL1, AT1G07380, PR5, AT2G23171, NAXT1, AT1G61400, AT4G30490, RecQl3, MAPKKK18,
DUO1, AT3G06880, AT3G05220, ABCG29, AT1G02260, AT1G07080, AT5G47790, PSK6, AT5G24430, AT2G27590, AT1G56710, OBE1, AT2G13295, CLC2, AT3G24190, NOXY2, AT2G29790, AT1G04830, AT2G33710, AT1G53350, ETFALPHA, STP2, NAC102, AT5G22990, AT1G49290,
MAPKKK14, P5CS1, AT2G45530, PID, AT1G55700, AT1G34420, JP630, AT3G57790, FAR4, ABIL1, AT1G07030, AT1G69350, SWEETIE, AT1G20100, AT2G38920, AT3G55677, AT3G03350, AT3G24610, AT5G43240, AT1G52930, FOLB3, AT5G64100, AT5G28495, AT1G79245, AT5G11250,
AT3G55350, AT1G55980, YLS5, AT1G47940, NHO1, AT5G53020, AT5G04860, RLP19, BCA4, AT1G42380, RAPTOR2, TPPJ, EMB2247, AT2G44380, SWEET3, AT3G47230, AT3G57210, PP2-A15, EHD1, AT3G03510, CLE43, LUL1, AT1G21000, AT4G11521, AT1G78860,
AT2G04860, CAB1, AT3G10300, AT2G46735, NUDT5, AT4G34810, PLR1, AT2G25800, AT3G28630, ESL1, PHV, AT3G55690, AT1G36078, CPI1, AT5G10770, BI1, AT1G34330, AT5G51380, CLE2, BAM2, AT5G67350, AT1G62120, PRK1, AT5G22070, TPR1,
SCRL28, AT2G33847, AT5G14730, AT4G02540, ATFP8, MYB23, MYB98, AT3G52060, AT1G61470, TMN6, ADS4, ROC1, PFD3, AT2G33850, FT, AT1G73655, HB53, AT3G56060, AT4G32860, RAN4, AT5G45840, AT1G02460, PME3, CER9, AT5G66340,
FUS6, AT1G62840, CRK26, GGPS4, PDK, FTSH1, AT3G33555, ECHID, AT5G38340, LAP1, AT1G77290, NAC048, AT3G43431, ROPGEF11, AT5G01210, XTH28, NF-YB10, AT4G22066, AT3G30187, NDT1, TOPP9, AT5G59330, AT2G28490, AT4G29260, AT1G18850,
AT3G49220, RTFL20, CPSF160, AT1G15450, AT3G17150, AT4G33820, PRA1.B6, AT1G18900, PDAT, AT2G45710, AT5G17680, AT3G02100, ABCC1, IRX1, AT5G42950, CCR1, AT2G23200, AT5G48650, AT1G70740, AT4G17565, AT1G77800, AT5G14230, BZO2H3, RHA1B, ORC2,
CLE41, AT5G22050, AT5G62420, BT2, AT3G05390, AT2G20921, ARP9, MSL9, AT4G39380, CYP705A15, ABF2, ARFB1C, AT5G60150, WAKL5, ABCA2, AT5G54040, SHR, AT1G06070, AT3G50280, AT3G25510, AT3G58200, EXPB1, AT1G47480, WRKY36, DFR,
AT5G61445, AT3G55605, AT1G76070, PDE337, MYB80, SK7, AT4G30640, MEB2, AT5G37490, AT5G21940, CID12, ACD6, AT1G06330, AT5G18210, FCLY, AT5G36297, AT3G43450, SCL13, ZIP2, AT1G76600, AT5G48430, YDA, AT4G25090, GDH2, ABCG37,
AT5G65166, VFB2, AT5G10340, AMSH1, AT4G09060, AT3G46350, AT5G54240, OBP2, AT4G36430, AT3G43540, SIP2, AT1G02550, AT4G04985, AT5G59410, IQD13, PAP14, TRM4, LSM1B, AGL16, AT5G53110, AT1G70185, TMKL1, LACS3, AT1G77790, AT5G46720,
TPST, AT2G12945, LBD31, RGF7, OPT4, HDG1, NPY5, AT4G15030, ILR1, scpl30, AT1G15810, AT5G39960, ANX2, CXE20, KEA1, MES15, AT1G01980, AT5G35560, MYB57, CYP96A13, AT1G73160, AT4G02340, AT3G30650, AT4G30150, AT5G05400,
TGA6, ATL9, AT2G36690, SAUR9, LOL2, RPP5, bZIP1, CNX5, ELF4-L1, AT3G32047, LBD25, DWA3, CLE17, AT4G08860, AT5MAT, PRHA, AT3G25680, PBL1, AAC2, AT3G33205, SRC2, ATMAP65-6, AT5G51795, UPS5, LOX3,
MTHFR2, AT1G77820, HCF101, AT3G23620, CHX6A, AT1G77640, AT4G25030, AT3G33070, AT1G51920, SOBER1, BXL1, AT4G00890, KCS8, AT5G53135, AT2G28570, HEMC, AIR9, HAP6, AT2G41760, KCS3, WRKY53, HMT-1, AT2G47560, AT3G51950, ARAC5,
AT1G66245, AT5G40510, AT1G56700, ABCG16, AT3G50620, AT3G48440, AT5G65490, AT5G19590, AT1G07190, DYL1, AT1G65486, AT5G18460, PDF2, HDG10, IDL3, AT1G17145, AT5G03430, AT5G16300, AT3G59850, AT3G48640, AT3G19370, AT2G06922, AT3G43825, AT3G10720, AGL94,
AGL104, AT5G38550, AT5G37540, FRK1, ABA2, AT2G01480, CKX7, CRK19, MYB2, PGSIP7, AT4G32560, AT5G54062, ACA11, LBD15, AT4G27450, RLP46, AT2G01460, AT4G26380, ROPGEF4, AT3G09760, AT3G20160, AT3G44805, ABCG21, AT5G65320, AT1G13000,
AT5G47070, IQD29, RUXF, SWEET11, AT1G05670, GMI1, PKL, BNQ2, AT2G29920, MRN1, SHV2, AT5G58800, CAT3, GPK1, AT5G66500, AT1G74410, AT2G37440, CYP96A1, EMB2773, VCS, AT1G55750, PMD2, AT3G15357, AT2G09992, AT2G45460,
AT3G25572, COX19-2, AT3G06440, HAC5, NRPA2, AT1G72131, AT1G02590, AT1G63470, AT2G15020, AT3G61300, EDA3, DGAT2, OCT6, CRK25, AT2G05950, AT3G30281, AT3G04590, TRM21, AT1G53625, AT1G74440, AT5G42470, LON4, AT1G36622, TDR1, WRKY14,
AT1G61480, REV3, AT1G57700, SWEET8, AT2G44930, TEL2, AT4G23515, AT3G14470, AT1G76440, CYP81D3, VGDH1, 4CL5, MYB70, AT2G01990, AT3G23760, PnsL4, AT4G37100, CYP705A9, AT2G28990, AT4G02325, AT2G42390, GH3.1, RPT5B, AT1G15800, AT4G14980,
WR3, TUB9, AT1G01990, AT5G43710, NAC105, AT5G14330, AT3G05610, BEE3, HCF244, AT2G22160, AT3G11395, AT1G04900, AT3G15700, BAG2, SAB, AT1G23000, VIP4, WRKY48, AT1G62310, GA2OX6, AT4G31960, LBD19, HST, AT4G33870, RABA2c,
CYP71B6, XXT5, AT4G11940, AT3G14910, MYB62, WRKY31, AT5G19860, MKK7, AT5G61990, AT4G10720, RLP18, ARFD1A, AT2G44780, AT3G46901, FER, AT2G37700, PKR2, AT5G05900, AT1G74780, AT5G50140, AT5G55570, AT1G78190, EXLA3, MVD1, AT1G37037,
AT5G16800, AT5G44065, AT1G04171, MIR159a, AKR4C11, TTA1, AT2G42350, AT3G02250, AT1G77890, AT1G22790, AT4G10730, NHL3, MOR1, MEE16, AT5G64685, AT5G06190, CWINV5, AT4G22610, STT3A, AT3G24780, AT5G15120, AT5G47225, AT3G62280, ARAB-1, AT1G33230,
ABH1, AT2G25430, AT3G29152, AT4G34400, DRP4C, UXS6, AT1G03740, AT2G19630, AT2G19010, ABCF3, AT4G35540, AT1G45015, AT2G15870, AT1G24600, CYP71, EMB2654, MENG, KNAT2, BIN4, AT1G72900, GLR1.1, AT4G01700, PAA1, RABA1b, AT5G62260,
AT2G15880, AT1G26620, AT5G37330, AT5G56980, KCR2, KAK, AT3G29033, AT1G14390, AT1G15890, AT1G75900, GA3OX2, ATRX, AT1G15190, PFS2, YSL4, AT1G78070, RHS19, AT4G09770, TIP4;1, AT1G13605, AT3G54980, AT1G77010, AT2G44580, AT4G16650, AT4G37700,
AT4G01200, PP2-B2, AT1G02990, AT3G18510, AT2G04046, AT1G13940, GolS4, PHO2, AT3G28480, HAM3, AT2G27430, UGE3, AT1G44120, POLA2, WRKY72, ZFP4, AT3G20370, VAB2, AT3G57120, POD1, AT5G44730, BME3, UTR1, AT1G02030, AT4G34140,
c-NAD-MDH1, AT5G17140, UMAMIT32, AT1G35660, AT4G29310, AT1G03590, AT3G33030, MEK1, Tic32-IVa, POR C, NET3A, AT3G12915, AT1G51890, AT1G72060, AT3G43570, AGL97, IAA2, ENODL20, AT2G21840, AT1G52825, AP3, AT2G05760, VLN3, AT1G02540, AT5G27020,
AT5G55040, AT4G18815, HVA22J, MOS7, AT1G14970, MYBR1, AT1G11490, HERK1, ESE2, LAC10, AT4G31890, ALDH2C4, AT3G50200, RGLG2, AT5G25530, BIK1, AT1G05290, ERF14, AT4G00200, AT4G10780, AT1G52700, AT2G41170, LYM3, AT2G44220, TRM8,
SOBIR1, AT5G07150, AT1G26470, AK3, AT3G03930, MKK2, AT2G03510, RWA1, AT2G25460, AT4G00700, AT1G73860, AT2G28960, PSAL, AT1G75200, AT4G14819, AT1G21010, MEE62, MYB108, DMR6, AT1G61620, AT2G22795, AT4G37550, AT2G39530, AT4G30020, AT3G13310,
PUB8, GDAP1, JAR1, AT4G11680, DEL3, ABCC7, F8H, GAI, AT3G02630, AT2G42320, AT3G14395, AT5G60170, AT3G44700, FAF2, AT4G33810, ACS2, MYB83, MET18, PYD1, CYCA2;3, HB4, AT2G13350, IRX15-L, CYP705A2, AT4G25920,
AT2G47820, AT3G50695, GLR2.9, AT1G49390, ZAT6, AGP5, AT1G49450, AT2G25735, AT3G21650, AT5G28823, AT4G02480, AT3G28850, MYB1, AT3G43220, AT4G22470, AT4G20800, AT5G47150, AT5G37795, PK3, AT4G27660, AT1G10330, AT2G41835, PMT1, AT1G55770, FDM1,
HXK2, AT5G25820, DD18, YLS9, AT5G19050, ORC4, AT5G04840, PEN2, AT1G49590, GSTU6, AT3G51330, AT3G26910, SGR4, RD21A, AT4G37620, AT2G12462, DRB3, COL9, AT5G55132, ATGP4, MIR171b, TIM50, AT1G34750, ALA3, PBE1,
AT5G66455, PHT1;5, AT4G14165, IRT1, AT3G17500, AT5G10695, PSK4, AT4G11300, CBSX6, NP3, AT3G21620, AT5G19172, AT2G22880, AT1G06790, AT1G55207, AT5G16990, AT4G32000, AT1G19240, AT5G46550, AT1G47640, CIB5, UGT76B1, AT4G35720, AT4G24644, MC7,
WOX4, AT4G17940, TAS1C, AT3G56160, AT2G26920, AT3G09405, AT1G74060, AT1G69420, AT1G78840, AT4G10865, FUT4, PRE1, ECH2, Y14, AT3G54780, AT5G52890, CRT1b, AT3G29680, AT4G10500, UPB1, AT5G15700, AT5G45460, AT2G14570, NIR1, AT1G49050,
AT2G31345, ACR10, AT4G29480, AT1G05450, AT1G66180, AT1G42160, DSS1(I), PHT1;4, AT4G28340, AT5G29550, AT5G34880, BAP1, AT1G67060, AT3G52030, AT1G43675, AT5G21110, G1, CIPK23, DUF6, AT1G77550, GAD5, AT3G42656, SAP5, AT1G23720, AT5G47730,
ARO3, AT2G47370, NUDT12, ALB1, AT5G01670, PRN, PSK1, AT4G19360, AT4G00905, AT4G25710, LNG1, AT3G45410, LAC5, ZIGA4, AT3G49370, AT1G73340, AT4G28360, AT5G50860, RBP47C, HAOX1, G6PD6, AT3G42780, AT3G60110, AT4G24160, PP2C52,
GDH1, CUC3, AT1G76705, GSTU18, GOX3, AT1G16230, AT3G06220, PAP8, AT4G32350, CCD1, AT3G51450, AT2G14060, AT1G11925, SAE2, P5CR, AT3G17520, CRF5, AT1G29160, AT1G53930, ZPR1, RHS16, PAB3, AT1G23780, AT2G06400, NSL1,
HB16, ABI1, AT1G04230, AT5G38212, AT3G31005, AT4G34550, MIR167a, AT1G19380, AT2G37540, NRPA1, AT3G50860, AT5G51590, HA11, AGP31, AGD6, AT3G26934, AT1G75640, MYB119, IQD19, AT2G47950, AT2G32580, AT5G35380, AT5G11325, CYCD3;1, NIMIN1,
PAP1, APTX, SPL5, OASB, PUP19, AT2G01130, AT1G51805, UMAMIT13, AT3G57400, AT5G06400, GRX480, EMB2271, NGA1, AT1G79100, EMB3147, AT5G52550, GLY3, THO2, AT3G29034, AT5G18320, AT2G24620, AT5G10920, NAS2, AT2G35742, CCP3,
AT2G46495, AT2G44920, GATA1, AT3G52520, AT1G56190, AT2G38010, AT4G31100, SRS6, HEME1, KCS6, NAD-ME2, MLO7, AT5G67411, MAN2, AT3G58410, AT3G28193, CNGC9, Pol{lambda}, AT1G61600, DIN9, ACS9, AT2G07806, AT5G65980, WRKY10, AT5G35860,
HGO, AT1G32020, TET6, UGT72E1, TOR, AT3G57280, ASB1, AT1G58410, AT5G55056, AT4G22030, AT1G34095, CYCD4;1, AT5G26350, SLY2, AT1G53633, AT5G65500, SQE3, AT5G42290, IDD14, AT1G28990, RK3, AT2G32150, VAP27-1, VSP1, AT4G16630,
AT5G62770, AT2G12640, AT2G16210, AGO4, AT1G55928, ARR6, 4CL1, EMB2016, CLL2, PKP-BETA1, ALF5, AT1G27890, RIN3, AT4G36945, ROT3, AT3G48980, AT1G62370, AT3G17400, DWF1, AT5G18370, COP1, MYB122, AT1G52155, AT5G01750, UMAMIT39-psi
